# voltage-gated calcium channel activity involved in cardiac muscle cell action potential (GO:0086007)

Organism: Homo sapiens
Source: miEAA, GO Annotations indirect mature

microRNAs (83):
hsa-miR-5001-5p, hsa-miR-5787, hsa-miR-4505, hsa-miR-4780, hsa-miR-2052, hsa-miR-450a-2-3p, hsa-miR-4498, hsa-miR-26b-5p, hsa-miR-1343-5p, hsa-miR-185-3p, hsa-miR-548u, hsa-miR-8087, hsa-miR-3934-5p, hsa-miR-920, hsa-miR-208b-3p, hsa-miR-6780b-3p, hsa-miR-103a-3p, hsa-miR-4489, hsa-miR-6790-3p, hsa-miR-5572, hsa-miR-640, hsa-miR-7161-5p, hsa-miR-7158-3p, hsa-miR-6857-5p, hsa-miR-4720-5p,
hsa-miR-4446-5p, hsa-miR-6791-5p, hsa-miR-1-3p, hsa-miR-3150a-3p, hsa-miR-16-5p, hsa-miR-4680-5p, hsa-miR-19b-2-5p, hsa-miR-6763-5p, hsa-miR-6810-5p, hsa-miR-19b-1-5p, hsa-miR-5006-3p, hsa-miR-6825-5p, hsa-miR-6865-3p, hsa-miR-5591-5p, hsa-miR-764, hsa-miR-378a-5p, hsa-miR-4270, hsa-miR-4731-3p, hsa-miR-4731-5p, hsa-miR-2110, hsa-miR-186-3p, hsa-miR-4450, hsa-miR-125a-3p, hsa-miR-6814-5p, hsa-miR-204-5p,
hsa-miR-4667-3p, hsa-miR-19a-5p, hsa-miR-4487, hsa-miR-7106-5p, hsa-miR-5588-5p, hsa-miR-623, hsa-miR-4425, hsa-miR-4260, hsa-miR-4300, hsa-miR-4799-3p, hsa-miR-3175, hsa-miR-4801, hsa-miR-203b-3p, hsa-miR-6726-5p, hsa-miR-939-5p, hsa-miR-762, hsa-miR-6821-3p, hsa-miR-4283, hsa-miR-4755-5p, hsa-miR-4441, hsa-miR-133a-3p, hsa-miR-208a-3p, hsa-miR-4642, hsa-miR-6778-5p, hsa-miR-29a-3p,
hsa-miR-5193, hsa-miR-3938, hsa-miR-4635, hsa-miR-211-5p, hsa-miR-4492, hsa-miR-3147, hsa-miR-136-5p, hsa-miR-6754-5p
